chrnb1
Homo sapiens, Harmonizome dataset GeneRIF Biological Term Annotations

cholinergic receptor, nicotinic, beta 1 (muscle). The muscle acetylcholine receptor is composed of five subunits: two alpha subunits and one beta, one gamma, and one delta subunit. This gene encodes the beta subunit of the acetylcholine receptor. The acetylcholine receptor changes conformation upon acetylcholine binding leading to the opening of an ion-conducting channel across the plasma membrane. Mutations in this gene are associated with slow-channel congenital myasthenic syndrome. [provided by RefSeq, Jul 2008] (NCBI Entrez Gene Database, 1140)

Set type: biological term
Association: gene-biological term associations from literature-supported statements describing functions of genes
Measurement: association by literature curation

Genes (5):
- CHRNB1 (cholinergic receptor nicotinic beta 1 subunit)
- RAPSN (receptor associated protein of the synapse)
- CHRM1 (cholinergic receptor muscarinic 1)
- CHRND (cholinergic receptor nicotinic delta subunit)
- CHRNA1 (cholinergic receptor nicotinic alpha 1 subunit)
